GO term: lysophosphatidic acid phosphatase activity
Species: Sus scrofa
Database: Gene Ontology annotations
Description: Catalysis of the reaction: lysophosphatidic acid + H2O = phosphate + monoacylglycerol.
Identifier: GO:0052642
Synonyms: 1-acyl-sn-glycerol 3-phosphatase activity; 2-lysophosphatidate phosphatase activity; LPA phosphatase activity; lysophosphatidate phosphatase activity
Parent terms: is a phosphatase activity
Aspect: molecular function
Evidence codes: IBA biological aspect of ancestor; IEA electronic annotation; ISS sequence or structural similarity

Genes annotated directly (4):
- ACP3 (acid phosphatase 3): enables, IEA
- ACP6 (acid phosphatase 6, lysophosphatidic): enables, IEA; IBA
- PLPP1 (phospholipid phosphatase 1): enables, IEA; ISS
- PLPP6: enables, IEA
